Organism: Mus musculus
Source: CellMarker 2.0
Tissue: Lung
Condition: Renal adenocarcinoma

Marker genes (1):
- Ccr7 (C-C motif chemokine receptor 7): experiment (PMID 34133923)

Cell type: Naive T(Th0) cell, Lung, Renal adenocarcinoma
Cell Ontology: CL:0000898
Papers: Tumor vessel co-option probed by single-cell analysis. Cell reports 2021 (PMID 34133923)
